# negative regulation of actin filament polymerization

Organism: Xenopus tropicalis
Source: Gene Ontology annotations
Aspect: biological process
Evidence codes: IBA biological aspect of ancestor; IEA electronic annotation

Any process that stops, prevents, or reduces the frequency, rate or extent of actin polymerization.

Genes annotated directly: acts upstream of or within, IEA (5):
- hip1 (huntingtin interacting protein 1)
- twf1 (twinfilin actin binding protein 1)
- kank2 (KN motif and ankyrin repeat domains 2)
- twf2 (twinfilin actin binding protein 2)
- hip1r (huntingtin interacting protein 1 related)

Genes annotated directly: acts upstream of or within, IEA | involved in, IBA (6):
- ssh3 (slingshot protein phosphatase 3)
- ssh1 (slingshot protein phosphatase 1)
- kank4 (KN motif and ankyrin repeat domains 4)
- ssh2 (slingshot protein phosphatase 2)
- kank3 (KN motif and ankyrin repeat domains 3)
- kank1 (KN motif and ankyrin repeat domains 1)

Further genes annotated to more specific terms (26):
add1, add2, add3, avil, capg, capza1, capza2, capzb, flii, gsn, lmod1, lmod2, lmod3, LOC100496020, scin, sptb, sptbn1, sptbn2, sptbn4, svil, tmod1, tmod2, tmod3, tmod4, vil1,
vill

Identifier: GO:0030837
Synonyms: down regulation of actin filament polymerization; down-regulation of actin filament polymerization; downregulation of actin filament polymerization; negative regulation of actin polymerization
Parent terms: is a regulation of actin filament polymerization; is a negative regulation of protein polymerization; is a negative regulation of cytoskeleton organization; is a negative regulation of supramolecular fiber organization
Regulates: negatively regulates actin filament polymerization
Child terms with annotated genes: actin filament capping (28)
